Gene set: Peptidase M12B, ADAM/reprolysin
Species: Homo sapiens
Database: Harmonizome dataset InterPro Predicted Protein Domain Annotations
Link: https://www.ebi.ac.uk/interpro/entry/IPR001590
Set type: protein domain
Association: protein-protein domain associations by sequence similarity to domain signatures
Measurement: association by computational motif search

Genes (40):
- ADAMTS13 (ADAM metallopeptidase with thrombospondin type 1 motif 13)
- ADAM8 (ADAM metallopeptidase domain 8)
- ADAM17 (ADAM metallopeptidase domain 17)
- ADAM21 (ADAM metallopeptidase domain 21)
- ADAMTS15 (ADAM metallopeptidase with thrombospondin type 1 motif 15)
- ADAM11 (ADAM metallopeptidase domain 11)
- ADAM18 (ADAM metallopeptidase domain 18)
- ADAM22 (ADAM metallopeptidase domain 22)
- ADAMTS3 (ADAM metallopeptidase with thrombospondin type 1 motif 3)
- ADAM33 (ADAM metallopeptidase domain 33)
- ADAMTS12 (ADAM metallopeptidase with thrombospondin type 1 motif 12)
- ADAMTS14 (ADAM metallopeptidase with thrombospondin type 1 motif 14)
- ADAM19 (ADAM metallopeptidase domain 19)
- ADAMTS10 (ADAM metallopeptidase with thrombospondin type 1 motif 10)
- ADAM12 (ADAM metallopeptidase domain 12)
- ADAMTS9 (ADAM metallopeptidase with thrombospondin type 1 motif 9)
- ADAMTS7 (ADAM metallopeptidase with thrombospondin type 1 motif 7)
- ADAMTS8 (ADAM metallopeptidase with thrombospondin type 1 motif 8)
- ADAM23 (ADAM metallopeptidase domain 23)
- ADAMTS20 (ADAM metallopeptidase with thrombospondin type 1 motif 20)
- ADAM10 (ADAM metallopeptidase domain 10)
- ADAM2 (ADAM metallopeptidase domain 2)
- ADAM29 (ADAM metallopeptidase domain 29)
- ADAM32 (ADAM metallopeptidase domain 32)
- ADAMDEC1 (ADAM like decysin 1)
- ADAM9 (ADAM metallopeptidase domain 9)
- ADAMTS2 (ADAM metallopeptidase with thrombospondin type 1 motif 2)
- ADAMTS19 (ADAM metallopeptidase with thrombospondin type 1 motif 19)
- ADAM28 (ADAM metallopeptidase domain 28)
- ADAMTS4 (ADAM metallopeptidase with thrombospondin type 1 motif 4)
- ADAM7 (ADAM metallopeptidase domain 7)
- ADAMTS6 (ADAM metallopeptidase with thrombospondin type 1 motif 6)
- ADAMTS1 (ADAM metallopeptidase with thrombospondin type 1 motif 1)
- ADAMTS17 (ADAM metallopeptidase with thrombospondin type 1 motif 17)
- ADAMTS16 (ADAM metallopeptidase with thrombospondin type 1 motif 16)
- ADAMTS5 (ADAM metallopeptidase with thrombospondin type 1 motif 5)
- ADAM30 (ADAM metallopeptidase domain 30)
- ADAMTS18 (ADAM metallopeptidase with thrombospondin type 1 motif 18)
- ADAM20 (ADAM metallopeptidase domain 20)
- ADAM15 (ADAM metallopeptidase domain 15)
